Organism: Homo sapiens
Source: DGIdb

Targets (6):
- RXRB (retinoid X receptor beta): modulator; ChEMBL
- RXRG (retinoid X receptor gamma): modulator; ChEMBL
- RARB (retinoic acid receptor beta): modulator; ChEMBL
- RXRA (retinoid X receptor alpha): modulator; ChEMBL
- RARG (retinoic acid receptor gamma): modulator; ChEMBL
- RARA (retinoic acid receptor alpha): modulator; ChEMBL

Compound: MOFAROTENE
